# pharyngeal pumping rate in response to light variant

Organism: Caenorhabditis elegans
Source: WormBase phenotype annotations

Animals exhibit variations in pharyngeal pumping rate in response to light, compared to controls.

Genes whose perturbation gives this phenotype (3):
- rft-1 (Riboflavin transporter rft-1): (RNAi) WBPaper00046411
- rft-2 (Riboflavin transporter;Riboflavin transporter rft-2): (RNAi) WBPaper00046411
- Y47D7A.13 (Prion-like-(Q/N-rich)-domain-bearing protein): (RNAi) WBPaper00046411

Identifier: WBPhenotype:0002446
Parent terms: is a pharyngeal pumping rate variant; is a light response variant
